Relations of Homo sapiens SEC14L1 in MSigDB transcription factor motif sets, through Pathway Commons

SEC14L1 has its expression controlled by AHR; EGR1; EGR2; EGR3; EGR4; NRF1; PAX2; ZBTB14.